Compound: ENTACAPONE
Species: Homo sapiens
Database: DGIdb

Targets (4):
- COMT (catechol-O-methyltransferase): inhibitor; ChEMBL, GuideToPharmacology, PharmGKB, TEND, TTD, TdgClinicalTrial
- MPC1L (mitochondrial pyruvate carrier 1 like): inhibitor; GuideToPharmacology
- MPC2 (mitochondrial pyruvate carrier 2): inhibitor; GuideToPharmacology
- POLK (DNA polymerase kappa): DTC
